ATP binding
Drosophila melanogaster, Gene Ontology annotations

Binding to ATP, adenosine 5'-triphosphate, a universally important coenzyme and enzyme regulator.

Identifier: GO:0005524
Synonyms: Mg-ATP binding; MgATP binding
Parent terms: is a adenyl ribonucleotide binding; is a purine ribonucleoside triphosphate binding; is a anion binding
Aspect: molecular function
Evidence codes: IBA biological aspect of ancestor; IC inferred by curator; IDA direct assay; IEA electronic annotation; IKR key residues; IMP mutant phenotype; ISM sequence model; ISS sequence or structural similarity; NAS non-traceable author statement; TAS traceable author statement

Genes annotated directly (20):
- ck (crinkled): enables, IDA PMID:16415346; IDA PMID:16585515; IEA
- r (rudimentary): enables, IC; IEA
- Obsc (Obscurin): enables, IDA PMID:37121260; IEA
- CG9961 (uncharacterized protein): enables, IBA
- Rtel1 (Regulator of telomere elongation helicase 1): enables, IEA; ISS; IBA
- Pgk (Phosphoglycerate kinase): enables, ISS; IBA
- Gprk1 (G protein-coupled receptor kinase 1): enables, IMP PMID:15289614; IEA
- Torsin (torsin): enables, IEA; ISM PMID:23583177
- pix (pixie): enables, IMP PMID:17392269; IEA; IBA
- trc (tricornered): enables, IEA; ISS
- Dark (Death-associated APAF1-related killer): enables, IDA PMID:21220123
- l(1)G0196 (lethal (1) G0196): enables, ISS
- Haspin (haspin): enables, IEA; ISS
- Sps2 (Selenophosphate synthetase 2): enables, TAS PMID:11258485; IEA
- mbt (mushroom bodies tiny): enables, IMP PMID:12490550; IEA
- awd (abnormal wing discs): enables, IDA PMID:1320004
- SerRS (Seryl-tRNA synthetase): enables, IDA PMID:20870726; IEA
- didum (dilute class unconventional myosin): enables, IDA PMID:15980429; IEA; ISS PMID:9536440; ISS PMID:9839940
- CG1824 (uncharacterized protein): enables, IEA; ISS
- Dyrk2 (Dual-specificity tyrosine phosphorylation-regulated kinase 2): enables, IDA PMID:12786602; IEA

Genes annotated directly: enables, IEA (634):
Abca3, ABCB7, Abl, abs, ACC, Ack, Ack-like, Adck1, Aduk, Afg3l2, ais, Ak1, Ak2, Ak3, Akt, AlaRS, AlaRS-m, Alk, alpha-PheRS, AMPKalpha, anne, aPKC, Argk1, Argk2, ArgRS,
ArgRS-m, Asator, Ask1, AsnRS, AsnRS-m, AspRS, AspRS-m, Ass, Atet, Atg1, ath, ATP7, ATP8A, ATP8B, Atpalpha, ATPsynbeta, ATPsynbetaL, aurA, aurB, aux, babo, ball, Bcs1, bel, beta-PheRS,
Blm, bma, bor, BoYb, brm, Brr2, bsd, bsk, bt, Btk, btl, btv, Bub1, BubR1, bur, bw, c12.2, Cad96Ca, CaMKI, CaMKII, cana, CASK, cbc, CCT1, CCT2,
CCT3, CCT4, CCT5, CCT6, CCT7, CCT8, Cdc2rk, Cdc7, cdi, Cdk1, Cdk12, Cdk2, Cdk4, Cdk5, Cdk7, Cdk8, Cdk9, Cerk, Cftr, CG10077, CG10132, CG10177, CG10226, CG10333, CG10445,
CG10505, CG10738, CG10793, CG10802, CG11069, CG11147, CG11267, CG11403, CG11811, CG11898, CG12010, CG12069, CG12147, CG1227, CG13185, CG13369, CG1354, CG14183, CG14443, CG14535, CG14721, CG1494, CG1582, CG1598, CG16789,
CG17010, CG17528, CG17646, CG17698, CG1801, CG1951, CG2577, CG3008, CG30274, CG31121, CG31183, CG31213, CG31495, CG3156, CG3164, CG31689, CG31729, CG31792, CG31793, CG32091, CG3216, CG3225, CG32318, CG32344, CG32533,
CG3277, CG32944, CG33298, CG3339, CG34357, CG34384, CG4041, CG4049, CG42366, CG42637, CG42816, CG4301, CG43672, CG4546, CG4629, CG4701, CG4822, CG4839, CG4945, CG5504, CG5757, CG5776, CG5790, CG5800, CG5828,
CG5853, CG6052, CG6230, CG6418, CG6800, CG7094, CG7156, CG7182, CG7236, CG7376, CG7483, CG7627, CG7806, CG7878, CG8097, CG8142, CG8173, CG8520, CG8565, CG8611, CG8726, CG8908, CG8915, CG9143, CG9222,
CG9270, CG9541, CG9630, CG9663, CG9664, CG9920, CG9962, CG9981, Chd1, Chd3, CkIalpha, CkIIalpha, cmet, Cmpk, comt, cos, Csk, cutlet, CysRS, CysRS-m, dachs, Dbp21E2, Dbp45A, Dbp73D, Dbp80,
dco, Dcr-2, Ddr, Ddx1, Ddx56, Dgkepsilon, Dhc1, Dhc16F, Dhc36C, Dhc62B, Dhc64C, Dhc93AB, Dhc98D, Dhx15, dlg1, Dlg5, Dnah3, DNAlig1, DNAlig3, dnk, dnt, Doa, dom, dop, dpa,
Dpck, Drak, drl, Drl-2, Droj2, Dsor1, Dyrk3, E23, Eato, Egfr, eIF4A, Eip63E, Eph, Erk7, Etl1, fab1, Fak, Fancm, fbl, FER, Fign, for, Fpgs1, Fpgs2, fray,
fu, Galk, Gart, GckIII, Gcn2, gek, Gem3, gish, GlnRS, glu, GluProRS, GluRS-m, GlyRS, Gnf1, Gprk2, grp, Grp170, gskt, Gss1, Gss2, gwl, Gyc32E, Gyc76C, hay, Hel25E,
Hel89B, hep, Hex-A, Hex-C, Hex-t1, Hex-t2, Hipk, HisRS, Hmt-1, hop, hpo, hppy, Hsc70-1, Hsc70-2, Hsc70-3, Hsc70-4, Hsc70-5, Hsp110, Hsp60A, Hsp60B, Hsp60C, Hsp60D, Hsp68, Hsp70Aa, Hsp70Ab,
Hsp70Ba, Hsp70Bb, Hsp70Bbb, Hsp70Bc, htl, IKKbeta, IKKepsilon, IleRS, IleRS-m, Ilk, inaC, Ino80, InR, Ipk1, Ire1, Iswi, jar, JIL-1, JYalpha, kat-60L1, Kat60, Khc, Khc-73, Kif19A, Kif3C,
kis, kl-2, kl-3, kl-5, Klp10A, Klp31E, Klp3A, Klp54D, Klp59C, Klp59D, Klp61F, Klp64D, Klp67A, Klp68D, Klp98A, KP78a, KP78b, ksr, kz, l(1)G0020, l(2)03659, l(2)37Cb, l(2)k01209, ldd, lds,
LeuRS, LeuRS-m, lic, LIMK1, Lk6, Lkb1, lok, Lon, Lrrk, LysRS, lz, Madm, mahe, MAPk-Ak2, Marcal1, Mccc1, Mcm2, Mcm3, Mcm5, Mcm6, Mcm7, Mdr49, Mdr50, Mdr65, me31B,
mei-W68, Mekk1, meng, metro, MetRS, MetRS-m, Mhc, Mi-2, Mkk4, mle, Mlh1, mnb, Mos, Mps1, mRNA-cap, MRP, Mrp4, Mrp5, Msh6, msn, mtDNA-helicase, Mtr4, mus301, Mvk, Myo10A,
Myo28B1, Myo31DF, Myo61F, Myo81F, Myo95E, Myt1, Nadsyn, Nak, ncd, neb, Nek2, niki, ninaC, nmd, nmdyn-D7, nmo, nod, Nrk, Nsf2, Nuak, Nubp1, Nubp2, Nubpl, obe, okr,
Orc1, Orc4, osy, otk, p38a, p38b, p38c, P5CS, Pak, Pak3, PAN3, Papss, par-1, Pask, pav, PCB, pch2, Pdk, Pdk1, pea, PEK, Pex1, Pex6, Pfk, Pfrx,
PheRS-m, PhKgamma, Pif1, Pink1, PIP4K, PIP5K59B, pit, Pitslre, Pk34A, Pka-C1, Pka-C2, Pka-C3, Pkc53E, Pkc98E, Pkcdelta, PKD, Pkg21D, Pkn, pll, PMCA, Pms2, png, polo, PolQ, pont,
Ppat-Dpck, ProRS-m, Prp16, Prp4k, Prp5, pths, pug, put, Pvr, pyd, Raf, rdog, rec, RecQ4, RecQ5, rept, Ret, RfC3, RfC4, Rhau, RIOK1, RIOK2, rl, Rm62, Rok,
Ror, Rpt1, Rpt2, Rpt3, Rpt3R, Rpt4, Rpt4R, Rpt5, Rpt6, Rpt6R, Rs1, run, RunxA, RunxB, S6k, S6kII, S6KL, SAK, Sam-S, sax, ScsbetaA, ScsbetaG, sdt, SERCA, SerRS-m,
sev, sff, sgg, Shark, sick, Sik2, Sik3, Sk1, Sk2, Slik, slpr, SMC1, SMC2, SMC3, smid, Snrk, snu, spas, spel1, Spg7, spn-A, spn-B, spn-D, spn-E, SPoCk,
Sps1, sqa, Src42A, Src64B, SRPK, Srpk79D, st, sti, Stlk, Strn-Mlck, sub, Sur, SuUR, Suv3, Syn, Tak1, Takl1, Takl2, Tao, Tcs5, TER94, ThrRS, Tie, tkv, Tlk,
Top2, tor, trbl, TrpRS, TrpRS-m, Tssk, tst, TyrRS, TyrRS-m, Uck, unc-104, Upf1, ValRS, ValRS-m, vari, vas, Vha55, Vha68-1, Vha68-2, Vha68-3, Vps15, Vps4, w, Wee1, wit,
wnd, Wnk, Wsck, wts, XNP, Xpd, yata, YME1L, zip

Genes annotated directly: enables, IEA; IBA (13):
Abcd1, Abcd3, Ak6, blw, CG1703, CG9281, CG9330, ClpX, DNAlig4, Gp93, Hsp83, RnrL, Trap1

Shown not to apply (4):
- Slimp (Seryl-tRNA synthetase-like insect mitochondrial protein): enables, IDA PMID:20870726
- dachs : enables, IDA PMID:24393048
- Sdr (Secreted decoy of InR): enables, IKR PMID:23307869
- Mhcl (Myosin heavy chain-like): enables, IDA PMID:21498886

Complexes and other annotated entities (19):
- Condensin I complex: enables, NAS PMID:34669718
- AMPK complex: enables, NAS PMID:27729213
- Condensin II complex: enables, NAS PMID:34669718
- Non-canonical BRAHMA-associated SWI/SNF ATP-dependent chromatin remodeling complex: enables, NAS PMID:33232675
- ToRC chromatin remodelling complex: enables, IDA PMID:22426536
- Actin-related protein 2/3 complex, Arpc3A variant: enables, NAS PMID:11854308
- Brahma SWI/SNF ATP-dependent chromatin remodeling complex: enables, NAS PMID:33232675
- FACT complex: enables, IDA PMID:12815073
- MRN double-strand break repair complex: enables, NAS PMID:33556205
- VPS4-VTA1 compex: enables, NAS PMID:25486452
- NoRC chromatin remodelling complex: enables, IDA PMID:22426536
- ATG1 protein kinase complex: enables, NAS PMID:22562043
- Cyclin-dependent protein kinase-activating kinase complex: enables, IDA PMID:11447116
- DBF4-dependent Cdc7 kinase complex: enables, IDA PMID:25451925
- Cyclin K-CDK12 complex: enables, IDA PMID:20952539
- General transcription factor TFIIH complex: enables, NAS PMID:29664212
- Polybromo-containing BRAHMA associated proteins complex: enables, NAS PMID:33799739
- Actin-related protein 2/3 complex, Arpc3B variant: enables, NAS PMID:11854308
- Apoptosome: enables, IDA PMID:25644603
